# 3-methylglutaconic aciduria type 3

Organism: Homo sapiens
Source: Rat Genome Database disease ontology annotations
Evidence codes: EXP inferred from experiment; IAGP association of genotype and phenotype; ISS sequence or structural similarity

A 3-methylglutaconic aciduria that has material basis in mutation in homozygous mutation in the OPA3 gene on chromosome 19q13.32.

Genes annotated directly (2):
- OPA3 (outer mitochondrial membrane lipid metabolism regulator OPA3): EXP from CTD; IAGP from ClinVar; IAGP from OMIM; 10 more
- OPA1 (OPA1 mitochondrial dynamin like GTPase): IAGP from ClinVar; IAGP from ClinVar PMID:11440988; IAGP from ClinVar PMID:12566046; 1 more

Identifier: DOID:0110004
Synonyms: 3-methylglutaconic aciduria, type III; autosomal recessive optic atrophy plus syndrome; autosomal recessive optic atrophy type 3; Costeff optic atrophy syndrome; Costeff syndrome; infantile optic atrophy with chorea and spastic paraplegia
Parent terms: is a autosomal recessive disease; is a 3-methylglutaconic aciduria; is a choreatic disease; is a hereditary spastic paraplegia; is a optic atrophy
